# negative regulation of myeloid cell differentiation

Organism: Rattus norvegicus
Source: Gene Ontology annotations
Aspect: biological process
Evidence codes: IEA electronic annotation; ISO sequence orthology; ISS sequence or structural similarity

Any process that stops, prevents, or reduces the frequency, rate or extent of myeloid cell differentiation.

Genes annotated directly (4):
- Ptk2b (protein tyrosine kinase 2 beta): involved in, ISO
- Hoxa9 (homeobox A9): involved in, ISO
- Zbtb16 (zinc finger and BTB domain containing 16): involved in, ISS; IEA
- Paf1 (PAF1 component of Paf1/RNA polymerase II complex): involved in, ISS; IEA; ISO

Genes annotated directly: involved in, IEA; ISO (4):
- Ctr9 (CTR9 component of Paf1/RNA polymerase II complex)
- Meis2 (Meis homeobox 2)
- Meis1 (Meis homeobox 1)
- Cdk6 (cyclin-dependent kinase 6)

Genes annotated directly: involved in, ISS; ISO (4):
Cdc73, Hoxb8, Leo1, Skic8

Genes annotated directly: acts upstream of or within, ISO (8):
- Gata2 (GATA binding protein 2)
- Nfkbia (NFKB inhibitor alpha)
- Dll1 (delta like canonical Notch ligand 1)
- Rbm15 (RNA binding motif protein 15)
- Hmgb3 (high mobility group box 3)
- Gpr171 (G protein-coupled receptor 171)
- Twist2 (twist family bHLH transcription factor 2)
- Zfp36 (zinc finger protein 36)

Further genes annotated to more specific terms (76):
Adipoq, Apcs, C1qc, Calca, Ccl3, Ceacam1, Cib1, Cldn18, Clec2d, Csf1r, Ctnnb1, Cul4a, Erfe, Fbn1, Fbxw7, Fstl3, Gabpa, Gpr137b, Gpr55, Gpr68, H4c1, H4c14, H4c8, H4cl1, Hist1h2ao,
Hoxa5, Hoxa7, Hspa9, Ifnb1, Ifng, Il4, Inpp4b, Inpp5d, Klf13, Ldb1, Lilrb4, Lmo2, Lrrc17, Lyn, Mafb, Mir125b1, Mir125b2, Myb, Myc, Nf1, Nme1, Nme2, Pf4, Pias3, Pik3r1,
Pilrb1, Pirb, Prdm16, Prmt1, Ptpn2, Qki, Rab44, Rara, Runx1, Sfrp1, Stac2, Stat5a, Stat5b, Taok3, Thoc5, Tjp2, Tmem178a, Tnfaip6, Tnfrsf11b, Tob2, Trib1, Ubash3b, Ypel4, Zbtb46, Zfp36l1,
Zfpm1

Identifier: GO:0045638
Synonyms: down regulation of myeloid cell differentiation; down-regulation of myeloid cell differentiation; downregulation of myeloid cell differentiation
Parent terms: is a negative regulation of cell differentiation; is a regulation of myeloid cell differentiation
Regulates: negatively regulates myeloid cell differentiation
Child terms with annotated genes: negative regulation of myeloid leukocyte differentiation (58); negative regulation of erythrocyte differentiation (11); negative regulation of megakaryocyte differentiation (10); negative regulation of platelet formation (1)
